Organism: Mus musculus
Source: Gene Ontology annotations
Aspect: cellular component
Evidence codes: IEA electronic annotation; ISO sequence orthology

Genes annotated directly (2):
- Gpsm2 (G-protein signalling modulator 2 (AGS3-like, C. elegans)): part of, IEA; ISO
- Insc (INSC spindle orientation adaptor protein): part of, ISO

GO term: raps-insc complex
Protein complex required for the asymmetric division of neuroblasts in Drosophila. Coordinates asymmetric localization of cell fate determinants with orientation of the mitotic spindle resulting in different daughter cells upon division. Localizes at the apical cortex of the neuroblast: Raps maintains, but does not initiate, Insc apically, while Insc segregates Raps asymmetrically. Complex appears to be conserved in mammals (composed of INSC and GPSM1 or GPSM2).
Identifier: GO:1990499
Synonyms: partner of inscuteable-inscuteable complex; Rapsynoid-Inscuteable complex
Parent terms: is a protein-containing complex; part of apical cortex
